Disease: glycogen storage disease Ia
Species: Rattus norvegicus
Database: Alliance of Genome Resources disease annotations
Description: A glycogen storage disease I that has material basis in homozygous or compound heterozygous mutation in the G6PC gene, which encodes glucose-6-phosphatase (G6Pase), on chromosome 17q21.
Identifier: DOID:2749
Synonyms: G6PC1-RELATED CONDITION; GLUCOSE-6-PHOSPHATASE DEFICIENCY; GLYCOGEN STORAGE DISEASE DUE TO GLUCOSE-6-PHOSPHATASE DEFICIENCY TYPE IA; glycogen storage disease type 1A; glycogen storage disease type IA; GSD1A
Parent terms: is a autosomal recessive disease; is a glycogen storage disease I
Evidence codes: IEA electronic annotation

Associated genes (1):
- G6pc1 (glucose-6-phosphatase catalytic subunit 1): implicated via orthology, IEA based on G6PC1 (Hsa), G6pc1 (Mmu)
